Disease: Congenital Prothrombin Deficiency
Species: Homo sapiens
Database: Rat Genome Database disease ontology annotations
Description: An extremely rare autosomal recessive bleeding disorder characterized by low levels of circulating prothrombin. There are 2 main types: type I deficiency, known as true prothrombin deficiency or 'hypoprothrombinemia,' is defined as plasma levels of prothrombin being less than 10% of normal with a concomitant decrease in activity. Type II deficiency, known as 'dysprothrombinemia,' is characterized by normal or low-normal synthesis of a dysfunctional protein.
Identifier: DOID:9007075
Synonyms: HEREDITARY FACTOR II DEFICIENCY DISEASE; PROTHROMBIN DEFICIENCY, CONGENITAL
Parent terms: is a prothrombin deficiency
Evidence codes: IAGP association of genotype and phenotype

Genes annotated directly (6):
- F10 (coagulation factor X): IAGP from ClinVar PMID:25741868
- VWF (von Willebrand factor): IAGP from ClinVar PMID:16985174
- F7 (coagulation factor VII): IAGP from ClinVar
- ATP6AP1 (ATPase H+ transporting accessory protein 1): IAGP from ClinVar
- F2 (coagulation factor II, thrombin): IAGP from ClinVar; IAGP from OMIM; IAGP from ClinVar PMID:10651742; 13 more
- GGCX (gamma-glutamyl carboxylase): IAGP from ClinVar PMID:25741868
